# Guanylyltransferase Activity (GO:0070568)

Organism: Homo sapiens
Source: Enrichr library GO Molecular Function 2026
Set type: genes annotated to a Gene Ontology molecular function
Resource: http://www.geneontology.org/

Genes (9):
FPGT, GDPGP1, GMPPA, GMPPB, RNGTT, RTCB, TENT4A, TENT4B, TSLIG1
